Organism: Homo sapiens
Source: Orphanet rare diseases and associated genes

Associated genes (1):
- EIF2AK3 (eukaryotic translation initiation factor 2 alpha kinase 3): disease-causing germline mutation(s), PMID:21050479

Disease: Wolcott-Rallison syndrome
Wolcott-Rallison syndrome (WRS) is a very rare genetic disease, characterized by permanent neonatal diabetes mellitus (PNDM) with multiple epiphyseal dysplasia and other clinical manifestations, including recurrent episodes of acute liver failure.
Identifier: ORPHA:1667
Parent terms: is a Spondyloepiphyseal dysplasia and spondyloepimetaphyseal dysplasia; is a Multiple congenital anomalies/dysmorphic syndrome-intellectual disability; is a Genetic multiple congenital anomalies/dysmorphic syndrome-intellectual disability; is a Rare genetic diabetes mellitus; is a Other rare diabetes mellitus
